Organism: Mus musculus
Source: miEAA, miRWalk GO mature

microRNAs (4):
- mmu-miR-223-3p
- mmu-miR-297a-5p
- mmu-miR-34b-5p
- mmu-miR-9-5p

microRNA set: GO0031005 filamin binding
